# Enuresis

Organism: Homo sapiens
Source: Harmonizome dataset DisGeNET Gene-Phenotype Associations
Set type: phenotype
Association: gene-phenotype associations curated from genetic association studies
Measurement: genetic association by data aggregation from genome-wide association and other genetic association studies

Lack of the ability to control the urinary bladder leading to involuntary urination at an age where control of the bladder should already be possible. (Human Phenotype Ontology, HP_0000805)

Genes (25):
AGXT AMY1A AMY1B AMY1C AVP AVPR2 CLCNKB CRH DLG3 ELN FAM20A HPSE2 KCNJ10 KRT7 LRIG2 MLXIPL NOS1 NPHP3 SCLY SLC12A3 SLC25A13 TAL1 TAX1BP3 UMOD ZMYND11

Link: https://www.disgenet.org/browser/0/1/0/C0014394
